# pyoverdine biosynthetic process

Organism: Pseudomonas aeruginosa PAO1
Source: Gene Ontology annotations
Aspect: biological process
Evidence codes: IDA direct assay; IEA electronic annotation; IMP mutant phenotype

The chemical reactions and pathways resulting in the formation of the siderochrome pyoverdine.

Genes annotated directly (22):
- ccmC (heme exporter protein CcmC): involved in, IMP PMID:16824107
- ccmF (cytochrome c-type biogenesis protein CcmF): involved in, IMP PMID:16824107
- fpvA (ferripyoverdine receptor): involved in, IMP PMID:12029043
- opmQ (hypothetical protein): involved in, IMP PMID:12686626
- PA2393 (dipeptidase): involved in, IMP PMID:12207696; IMP PMID:12686626
- PA2403 (hypothetical protein): involved in, IMP PMID:12207696
- PA2412 (hypothetical protein): involved in, IMP PMID:12207696; IMP PMID:12686626; IMP PMID:17502378
- pvcC (paerucumarin biosynthesis protein PvcC): involved in, IEA
- pvdA (L-ornithine N5-oxygenase): involved in, IMP PMID:15317763; IDA PMID:20650894; IEA
- pvdD (pyoverdine synthetase D): involved in, IMP PMID:12700264; IMP PMID:15271355; IMP PMID:9770291
- pvdE (pyoverdine biosynthesis protein PvdE): involved in, IMP PMID:8918232
- pvdF (pyoverdine synthetase F): involved in, IMP PMID:11390682
- pvdG (pyoverdine biosynthesis protein PvdG): involved in, IMP PMID:12686626
- pvdH (diaminobutyrate--2-oxoglutarate aminotransferase): involved in, IMP PMID:12686626; IDA PMID:15317763
- pvdJ (pyoverdine biosynthesis protein PvdJ): involved in, IMP PMID:19854904
- pvdL (peptide synthase): involved in, IDA PMID:12354233; IMP PMID:12686626; IMP PMID:19854904; IDA PMID:21892836
- pvdN (pyoverdine biosynthesis protein PvdN): involved in, IMP PMID:12207696; IMP PMID:12686626; IDA PMID:16621825; IMP PMID:19787431
- pvdO (pyoverdine biosynthesis protein PvdO): involved in, IMP PMID:12207696; IMP PMID:12686626; IMP PMID:19787431
- pvdP (pyoverdine biosynthesis protein PvdP): involved in, IMP PMID:12207696; IMP PMID:12686626; IMP PMID:19787431; IDA PMID:24816606
- pvdQ (acyl-homoserine lactone acylase PvdQ): involved in, IMP PMID:12686626; IMP PMID:19787431; IMP PMID:21892836; IDA PMID:22498339
- pvdR (pyoverdine biosynthesis protein PvdR): involved in, IMP PMID:12686626
- pvdT (pyoverdine biosynthesis protein PvdT): involved in, IMP PMID:12686626

Identifier: GO:0002049
Parent terms: is a siderophore biosynthetic process
